# GW405841X

Organism: Homo sapiens
Source: DSigDB
Evidence: kinase inhibitor profiling, GSK panel

Targets (2):
- PI4KB (phosphatidylinositol 4-kinase beta): 12.64% of control activity at 1uM
- LRRK2 (leucine rich repeat kinase 2): 11.5% of control activity at 1uM
